Organism: Gallus gallus
Source: Gene Ontology annotations
Aspect: biological process
Evidence codes: IBA biological aspect of ancestor; IEA electronic annotation

Genes annotated directly (1):
- RAC2 (ras-related C3 botulinum toxin substrate 2 (rho family, small GTP binding protein Rac2)): involved in, IBA

Genes annotated directly: involved in, IEA (10):
TWF2 WASF2 CDC42 NCKAP1 MSTN ARPC2 RLTPR PLCE1 CYFIP1 PIK3R1

GO term: positive regulation of lamellipodium assembly
Any process that increases the rate, frequency or extent of the formation of a lamellipodium, a thin sheetlike extension of the surface of a migrating cell.
Identifier: GO:0010592
Parent terms: is a regulation of lamellipodium assembly; is a positive regulation of plasma membrane bounded cell projection assembly; is a positive regulation of lamellipodium organization
Regulates: positively regulates lamellipodium assembly
